Leiothlypis ruficapilla: curated Gene Ontology annotations
Source: UniProt-GOA
Evidence codes: ISS sequence or structural similarity

mitochondrial inner membrane (cellular component, GO:0005743)
- MT-CYB (Cytochrome b): located in, ISS

absorption of visible light (biological process, GO:0016038)
- SWS1 (G-protein coupled receptors family 1 profile domain-containing protein): involved in, ISS
- SWS2 (G-protein coupled receptors family 1 profile domain-containing protein): involved in, ISS
